microRNA set: extracellular matrix (GO:0031012)
Species: Homo sapiens
Database: miEAA, GO Annotations indirect mature

microRNAs (1281):
hsa-let-7a-5p hsa-let-7b-5p hsa-let-7c-5p hsa-let-7d-5p hsa-let-7e-5p hsa-let-7f-5p hsa-let-7g-5p hsa-let-7i-5p hsa-miR-1-3p hsa-miR-1-5p hsa-miR-100-3p hsa-miR-101-3p hsa-miR-101-5p hsa-miR-103a-2-5p hsa-miR-103a-3p hsa-miR-105-5p hsa-miR-106a-5p hsa-miR-106b-3p hsa-miR-106b-5p hsa-miR-107 hsa-miR-10a-5p hsa-miR-10b-5p hsa-miR-1179 hsa-miR-1180-3p hsa-miR-1180-5p
hsa-miR-1182 hsa-miR-1184 hsa-miR-1193 hsa-miR-1200 hsa-miR-1203 hsa-miR-1205 hsa-miR-1207-3p hsa-miR-1207-5p hsa-miR-1208 hsa-miR-122-3p hsa-miR-122-5p hsa-miR-1224-3p hsa-miR-1225-3p hsa-miR-1226-5p hsa-miR-1227-3p hsa-miR-1227-5p hsa-miR-1228-3p hsa-miR-1229-3p hsa-miR-1231 hsa-miR-1233-3p hsa-miR-1233-5p hsa-miR-1236-3p hsa-miR-1238-3p hsa-miR-124-3p hsa-miR-1245b-5p
hsa-miR-1249-5p hsa-miR-1250-3p hsa-miR-1250-5p hsa-miR-1251-5p hsa-miR-1252-3p hsa-miR-1253 hsa-miR-1255b-2-3p hsa-miR-1257 hsa-miR-1258 hsa-miR-125a-3p hsa-miR-125a-5p hsa-miR-125b-5p hsa-miR-126-3p hsa-miR-126-5p hsa-miR-1260a hsa-miR-1260b hsa-miR-1261 hsa-miR-1262 hsa-miR-1266-3p hsa-miR-1267 hsa-miR-127-3p hsa-miR-127-5p hsa-miR-1272 hsa-miR-1273h-3p hsa-miR-1273h-5p
hsa-miR-1275 hsa-miR-1277-5p hsa-miR-128-1-5p hsa-miR-128-2-5p hsa-miR-128-3p hsa-miR-1283 hsa-miR-1285-3p hsa-miR-1288-5p hsa-miR-1289 hsa-miR-129-5p hsa-miR-1290 hsa-miR-1292-5p hsa-miR-1293 hsa-miR-1295b-3p hsa-miR-1295b-5p hsa-miR-1297 hsa-miR-1299 hsa-miR-1301-3p hsa-miR-1301-5p hsa-miR-1303 hsa-miR-1304-3p hsa-miR-1304-5p hsa-miR-1305 hsa-miR-1307-3p hsa-miR-130a-3p
hsa-miR-130a-5p hsa-miR-130b-5p hsa-miR-132-3p hsa-miR-1321 hsa-miR-1322 hsa-miR-1324 hsa-miR-133a-3p hsa-miR-133b hsa-miR-134-3p hsa-miR-134-5p hsa-miR-1343-3p hsa-miR-1343-5p hsa-miR-135a-3p hsa-miR-135a-5p hsa-miR-135b-5p hsa-miR-137-3p hsa-miR-139-3p hsa-miR-139-5p hsa-miR-140-3p hsa-miR-140-5p hsa-miR-141-5p hsa-miR-142-3p hsa-miR-142-5p hsa-miR-143-3p hsa-miR-143-5p
hsa-miR-144-3p hsa-miR-145-5p hsa-miR-146a-3p hsa-miR-146a-5p hsa-miR-147a hsa-miR-148a-3p hsa-miR-148a-5p hsa-miR-148b-3p hsa-miR-148b-5p hsa-miR-149-3p hsa-miR-149-5p hsa-miR-150-5p hsa-miR-152-3p hsa-miR-1538 hsa-miR-155-3p hsa-miR-155-5p hsa-miR-1587 hsa-miR-15a-3p hsa-miR-15a-5p hsa-miR-15b-5p hsa-miR-16-1-3p hsa-miR-16-2-3p hsa-miR-16-5p hsa-miR-17-3p hsa-miR-17-5p
hsa-miR-181a-5p hsa-miR-181b-5p hsa-miR-181c-3p hsa-miR-182-5p hsa-miR-1827 hsa-miR-183-3p hsa-miR-183-5p hsa-miR-185-5p hsa-miR-186-3p hsa-miR-186-5p hsa-miR-188-3p hsa-miR-18a-3p hsa-miR-18a-5p hsa-miR-18b-5p hsa-miR-1908-5p hsa-miR-1909-3p hsa-miR-190a-3p hsa-miR-190a-5p hsa-miR-190b-5p hsa-miR-1910-3p hsa-miR-1912-3p hsa-miR-1913 hsa-miR-1915-3p hsa-miR-192-5p hsa-miR-193b-5p
hsa-miR-195-3p hsa-miR-195-5p hsa-miR-196a-3p hsa-miR-196a-5p hsa-miR-196b-5p hsa-miR-197-3p hsa-miR-1972 hsa-miR-1976 hsa-miR-198 hsa-miR-199a-3p hsa-miR-199a-5p hsa-miR-199b-5p hsa-miR-19a-3p hsa-miR-19a-5p hsa-miR-19b-3p hsa-miR-200b-3p hsa-miR-200c-3p hsa-miR-202-3p hsa-miR-203a-3p hsa-miR-203b-3p hsa-miR-204-3p hsa-miR-204-5p hsa-miR-205-3p hsa-miR-205-5p hsa-miR-206
hsa-miR-208a-5p hsa-miR-208b-5p hsa-miR-20a-3p hsa-miR-20a-5p hsa-miR-20b-3p hsa-miR-20b-5p hsa-miR-21-5p hsa-miR-210-5p hsa-miR-211-3p hsa-miR-211-5p hsa-miR-2110 hsa-miR-2113 hsa-miR-2114-5p hsa-miR-2115-3p hsa-miR-2115-5p hsa-miR-2116-3p hsa-miR-2116-5p hsa-miR-212-3p hsa-miR-212-5p hsa-miR-214-3p hsa-miR-214-5p hsa-miR-215-3p hsa-miR-215-5p hsa-miR-216a-3p hsa-miR-216b-5p
hsa-miR-218-5p hsa-miR-219a-1-3p hsa-miR-219b-5p hsa-miR-22-3p hsa-miR-22-5p hsa-miR-221-3p hsa-miR-221-5p hsa-miR-222-3p hsa-miR-223-5p hsa-miR-224-3p hsa-miR-2276-5p hsa-miR-2277-3p hsa-miR-2278 hsa-miR-2355-3p hsa-miR-2355-5p hsa-miR-2392 hsa-miR-23a-3p hsa-miR-23a-5p hsa-miR-23b-3p hsa-miR-23b-5p hsa-miR-23c hsa-miR-24-3p hsa-miR-2467-3p hsa-miR-25-3p hsa-miR-25-5p
hsa-miR-2682-5p hsa-miR-26a-5p hsa-miR-26b-5p hsa-miR-27a-3p hsa-miR-27a-5p hsa-miR-27b-3p hsa-miR-27b-5p hsa-miR-296-5p hsa-miR-297 hsa-miR-299-3p hsa-miR-299-5p hsa-miR-29a-3p hsa-miR-29a-5p hsa-miR-29b-1-5p hsa-miR-29b-2-5p hsa-miR-29b-3p hsa-miR-29c-3p hsa-miR-301a-3p hsa-miR-302b-5p hsa-miR-302c-3p hsa-miR-302c-5p hsa-miR-302d-3p hsa-miR-302d-5p hsa-miR-3064-3p hsa-miR-3065-5p
hsa-miR-3074-5p hsa-miR-30a-3p hsa-miR-30a-5p hsa-miR-30b-3p hsa-miR-30b-5p hsa-miR-30c-1-3p hsa-miR-30c-2-3p hsa-miR-30c-5p hsa-miR-30d-3p hsa-miR-30e-3p hsa-miR-3118 hsa-miR-3119 hsa-miR-3120-3p hsa-miR-3120-5p hsa-miR-3121-3p hsa-miR-3121-5p hsa-miR-3122 hsa-miR-3124-3p hsa-miR-3125 hsa-miR-3126-5p hsa-miR-3133 hsa-miR-3135b hsa-miR-3136-3p hsa-miR-3136-5p hsa-miR-3137
hsa-miR-3138 hsa-miR-3140-3p hsa-miR-3140-5p hsa-miR-3141 hsa-miR-3142 hsa-miR-3144-3p hsa-miR-3145-5p hsa-miR-3148 hsa-miR-3149 hsa-miR-3150a-3p hsa-miR-3150b-3p hsa-miR-3151-3p hsa-miR-3151-5p hsa-miR-3154 hsa-miR-3155a hsa-miR-3155b hsa-miR-3157-5p hsa-miR-3161 hsa-miR-3163 hsa-miR-3164 hsa-miR-3165 hsa-miR-3166 hsa-miR-3167 hsa-miR-3170 hsa-miR-3173-3p
hsa-miR-3175 hsa-miR-3179 hsa-miR-3180-5p hsa-miR-3182 hsa-miR-3183 hsa-miR-3184-3p hsa-miR-3184-5p hsa-miR-3185 hsa-miR-3186-3p hsa-miR-3187-3p hsa-miR-3187-5p hsa-miR-3189-3p hsa-miR-3189-5p hsa-miR-3190-3p hsa-miR-3190-5p hsa-miR-3192-5p hsa-miR-3198 hsa-miR-32-3p hsa-miR-32-5p hsa-miR-3200-5p hsa-miR-3201 hsa-miR-3202 hsa-miR-320a-3p hsa-miR-320c hsa-miR-323a-5p
hsa-miR-323b-3p hsa-miR-324-3p hsa-miR-324-5p hsa-miR-329-3p hsa-miR-330-3p hsa-miR-335-3p hsa-miR-335-5p hsa-miR-338-3p hsa-miR-338-5p hsa-miR-342-3p hsa-miR-342-5p hsa-miR-346 hsa-miR-34a-3p hsa-miR-34a-5p hsa-miR-34b-3p hsa-miR-34b-5p hsa-miR-34c-5p hsa-miR-3529-3p hsa-miR-3605-5p hsa-miR-3609 hsa-miR-361-3p hsa-miR-361-5p hsa-miR-3611 hsa-miR-3612 hsa-miR-3613-3p
hsa-miR-3614-3p hsa-miR-3614-5p hsa-miR-3619-3p hsa-miR-3619-5p hsa-miR-362-3p hsa-miR-3620-5p hsa-miR-3621 hsa-miR-3622a-5p hsa-miR-3622b-5p hsa-miR-363-3p hsa-miR-363-5p hsa-miR-3646 hsa-miR-3650 hsa-miR-3652 hsa-miR-365a-3p hsa-miR-365b-3p hsa-miR-3660 hsa-miR-3662 hsa-miR-3663-5p hsa-miR-3664-5p hsa-miR-3665 hsa-miR-3667-3p hsa-miR-3668 hsa-miR-367-3p hsa-miR-367-5p
hsa-miR-3670 hsa-miR-3672 hsa-miR-3680-3p hsa-miR-3681-3p hsa-miR-3681-5p hsa-miR-3685 hsa-miR-3689a-3p hsa-miR-3689a-5p hsa-miR-3689b-3p hsa-miR-3689b-5p hsa-miR-3689c hsa-miR-3689d hsa-miR-3689e hsa-miR-3689f hsa-miR-369-3p hsa-miR-370-3p hsa-miR-370-5p hsa-miR-3714 hsa-miR-371a-5p hsa-miR-371b-5p hsa-miR-372-3p hsa-miR-372-5p hsa-miR-373-3p hsa-miR-373-5p hsa-miR-374a-5p
hsa-miR-374b-3p hsa-miR-374b-5p hsa-miR-375-3p hsa-miR-376a-3p hsa-miR-376b-5p hsa-miR-376c-5p hsa-miR-377-3p hsa-miR-377-5p hsa-miR-378a-3p hsa-miR-378a-5p hsa-miR-378g hsa-miR-378j hsa-miR-379-3p hsa-miR-380-3p hsa-miR-382-3p hsa-miR-383-3p hsa-miR-383-5p hsa-miR-384 hsa-miR-3908 hsa-miR-3909 hsa-miR-3910 hsa-miR-3911 hsa-miR-3912-3p hsa-miR-3913-5p hsa-miR-3915
hsa-miR-3916 hsa-miR-3917 hsa-miR-3918 hsa-miR-3922-5p hsa-miR-3924 hsa-miR-3925-3p hsa-miR-3926 hsa-miR-3927-3p hsa-miR-3928-3p hsa-miR-3929 hsa-miR-3934-5p hsa-miR-3937 hsa-miR-3939 hsa-miR-3940-3p hsa-miR-3941 hsa-miR-3942-3p hsa-miR-3944-5p hsa-miR-3977 hsa-miR-3978 hsa-miR-410-3p hsa-miR-411-3p hsa-miR-411-5p hsa-miR-412-3p hsa-miR-421 hsa-miR-422a
hsa-miR-423-3p hsa-miR-423-5p hsa-miR-424-5p hsa-miR-4251 hsa-miR-4252 hsa-miR-4254 hsa-miR-4257 hsa-miR-4259 hsa-miR-4260 hsa-miR-4261 hsa-miR-4263 hsa-miR-4266 hsa-miR-4267 hsa-miR-4268 hsa-miR-4270 hsa-miR-4271 hsa-miR-4272 hsa-miR-4273 hsa-miR-4276 hsa-miR-4277 hsa-miR-4279 hsa-miR-4282 hsa-miR-4284 hsa-miR-4286 hsa-miR-4287
hsa-miR-4289 hsa-miR-429 hsa-miR-4291 hsa-miR-4292 hsa-miR-4294 hsa-miR-4298 hsa-miR-4300 hsa-miR-4302 hsa-miR-4306 hsa-miR-4308 hsa-miR-4309 hsa-miR-4310 hsa-miR-4311 hsa-miR-4312 hsa-miR-4314 hsa-miR-4317 hsa-miR-432-3p hsa-miR-432-5p hsa-miR-4324 hsa-miR-4325 hsa-miR-4326 hsa-miR-4328 hsa-miR-4329 hsa-miR-433-3p hsa-miR-4418
hsa-miR-4423-3p hsa-miR-4423-5p hsa-miR-4424 hsa-miR-4426 hsa-miR-4428 hsa-miR-4430 hsa-miR-4433a-3p hsa-miR-4433b-3p hsa-miR-4434 hsa-miR-4435 hsa-miR-4436b-5p hsa-miR-4439 hsa-miR-4441 hsa-miR-4443 hsa-miR-4447 hsa-miR-4450 hsa-miR-4451 hsa-miR-4452 hsa-miR-4453 hsa-miR-4455 hsa-miR-4458 hsa-miR-4462 hsa-miR-4465 hsa-miR-4468 hsa-miR-4471
hsa-miR-4472 hsa-miR-4475 hsa-miR-4476 hsa-miR-4477b hsa-miR-4478 hsa-miR-4481 hsa-miR-4482-3p hsa-miR-4483 hsa-miR-4487 hsa-miR-4490 hsa-miR-4492 hsa-miR-4493 hsa-miR-4494 hsa-miR-4495 hsa-miR-4497 hsa-miR-4498 hsa-miR-449a hsa-miR-449b-5p hsa-miR-449c-5p hsa-miR-4500 hsa-miR-4501 hsa-miR-4502 hsa-miR-4503 hsa-miR-450a-1-3p hsa-miR-450a-2-3p
hsa-miR-450b-5p hsa-miR-4510 hsa-miR-4512 hsa-miR-4513 hsa-miR-4514 hsa-miR-4516 hsa-miR-4517 hsa-miR-4519 hsa-miR-451b hsa-miR-452-3p hsa-miR-4520-3p hsa-miR-4522 hsa-miR-4524a-3p hsa-miR-4524a-5p hsa-miR-4524b-3p hsa-miR-4524b-5p hsa-miR-4525 hsa-miR-4526 hsa-miR-4528 hsa-miR-4530 hsa-miR-4531 hsa-miR-4533 hsa-miR-4534 hsa-miR-4536-5p hsa-miR-4537
hsa-miR-4538 hsa-miR-4540 hsa-miR-455-3p hsa-miR-4635 hsa-miR-4637 hsa-miR-4638-5p hsa-miR-4639-3p hsa-miR-4643 hsa-miR-4644 hsa-miR-4645-5p hsa-miR-4646-3p hsa-miR-4646-5p hsa-miR-4647 hsa-miR-4649-3p hsa-miR-4650-3p hsa-miR-4650-5p hsa-miR-4651 hsa-miR-4652-3p hsa-miR-4653-3p hsa-miR-4655-5p hsa-miR-4656 hsa-miR-4659a-3p hsa-miR-4659b-3p hsa-miR-4660 hsa-miR-4662a-5p
hsa-miR-4662b hsa-miR-4664-5p hsa-miR-4665-5p hsa-miR-4666b hsa-miR-4667-3p hsa-miR-4667-5p hsa-miR-4668-5p hsa-miR-4670-3p hsa-miR-4673 hsa-miR-4675 hsa-miR-4677-5p hsa-miR-4678 hsa-miR-4679 hsa-miR-4680-3p hsa-miR-4680-5p hsa-miR-4683 hsa-miR-4684-5p hsa-miR-4685-3p hsa-miR-4685-5p hsa-miR-4688 hsa-miR-4690-5p hsa-miR-4691-5p hsa-miR-4692 hsa-miR-4694-5p hsa-miR-4695-3p
hsa-miR-4695-5p hsa-miR-4699-3p hsa-miR-4700-5p hsa-miR-4701-3p hsa-miR-4701-5p hsa-miR-4704-3p hsa-miR-4706 hsa-miR-4708-3p hsa-miR-4708-5p hsa-miR-4709-3p hsa-miR-4711-5p hsa-miR-4713-5p hsa-miR-4714-3p hsa-miR-4714-5p hsa-miR-4715-3p hsa-miR-4717-3p hsa-miR-4717-5p hsa-miR-4719 hsa-miR-4722-3p hsa-miR-4723-3p hsa-miR-4723-5p hsa-miR-4725-3p hsa-miR-4726-3p hsa-miR-4728-5p hsa-miR-4729
hsa-miR-4732-5p hsa-miR-4735-5p hsa-miR-4736 hsa-miR-4739 hsa-miR-4740-3p hsa-miR-4741 hsa-miR-4743-3p hsa-miR-4743-5p hsa-miR-4745-3p hsa-miR-4745-5p hsa-miR-4746-3p hsa-miR-4747-5p hsa-miR-4749-3p hsa-miR-4749-5p hsa-miR-4753-3p hsa-miR-4753-5p hsa-miR-4755-3p hsa-miR-4755-5p hsa-miR-4756-5p hsa-miR-4757-5p hsa-miR-4758-3p hsa-miR-4760-3p hsa-miR-4763-3p hsa-miR-4764-3p hsa-miR-4768-3p
hsa-miR-4770 hsa-miR-4771 hsa-miR-4772-3p hsa-miR-4773 hsa-miR-4774-5p hsa-miR-4775 hsa-miR-4776-5p hsa-miR-4778-3p hsa-miR-4779 hsa-miR-4780 hsa-miR-4781-5p hsa-miR-4782-5p hsa-miR-4784 hsa-miR-4786-3p hsa-miR-4789-3p hsa-miR-4789-5p hsa-miR-4791 hsa-miR-4793-3p hsa-miR-4793-5p hsa-miR-4794 hsa-miR-4795-3p hsa-miR-4795-5p hsa-miR-4796-3p hsa-miR-4797-3p hsa-miR-4797-5p
hsa-miR-4799-5p hsa-miR-4800-5p hsa-miR-4802-5p hsa-miR-4803 hsa-miR-483-3p hsa-miR-483-5p hsa-miR-484 hsa-miR-485-5p hsa-miR-486-3p hsa-miR-486-5p hsa-miR-487b-3p hsa-miR-488-3p hsa-miR-488-5p hsa-miR-490-3p hsa-miR-491-5p hsa-miR-493-5p hsa-miR-494-3p hsa-miR-495-3p hsa-miR-496 hsa-miR-497-3p hsa-miR-497-5p hsa-miR-498-5p hsa-miR-4999-3p hsa-miR-499b-5p hsa-miR-5001-3p
hsa-miR-5001-5p hsa-miR-5003-3p hsa-miR-5003-5p hsa-miR-5006-3p hsa-miR-5007-3p hsa-miR-5008-5p hsa-miR-5009-3p hsa-miR-500a-5p hsa-miR-501-5p hsa-miR-5010-3p hsa-miR-5010-5p hsa-miR-5011-3p hsa-miR-5011-5p hsa-miR-503-5p hsa-miR-504-3p hsa-miR-504-5p hsa-miR-5047 hsa-miR-505-3p hsa-miR-505-5p hsa-miR-506-3p hsa-miR-506-5p hsa-miR-507 hsa-miR-508-5p hsa-miR-5088-3p hsa-miR-509-3-5p
hsa-miR-509-3p hsa-miR-509-5p hsa-miR-5091 hsa-miR-511-3p hsa-miR-512-5p hsa-miR-513a-5p hsa-miR-513b-3p hsa-miR-513c-5p hsa-miR-514b-5p hsa-miR-515-5p hsa-miR-516a-3p hsa-miR-516b-3p hsa-miR-516b-5p hsa-miR-517-5p hsa-miR-5186 hsa-miR-5187-5p hsa-miR-5189-5p hsa-miR-518c-5p hsa-miR-5192 hsa-miR-5193 hsa-miR-5195-3p hsa-miR-5196-3p hsa-miR-5196-5p hsa-miR-5197-3p hsa-miR-519a-3p
hsa-miR-519c-3p hsa-miR-519d-3p hsa-miR-519e-5p hsa-miR-520d-5p hsa-miR-520f-3p hsa-miR-520g-3p hsa-miR-520h hsa-miR-521 hsa-miR-522-3p hsa-miR-523-3p hsa-miR-524-5p hsa-miR-526b-3p hsa-miR-526b-5p hsa-miR-532-3p hsa-miR-542-3p hsa-miR-543 hsa-miR-544a hsa-miR-544b hsa-miR-545-3p hsa-miR-545-5p hsa-miR-548a-3p hsa-miR-548aa hsa-miR-548ac hsa-miR-548ae-3p hsa-miR-548ah-3p
hsa-miR-548ah-5p hsa-miR-548aj-3p hsa-miR-548am-3p hsa-miR-548an hsa-miR-548ap-3p hsa-miR-548aq-3p hsa-miR-548ar-3p hsa-miR-548at-5p hsa-miR-548az-3p hsa-miR-548az-5p hsa-miR-548bb-3p hsa-miR-548c-3p hsa-miR-548d-3p hsa-miR-548e-3p hsa-miR-548e-5p hsa-miR-548f-3p hsa-miR-548h-3p hsa-miR-548j-3p hsa-miR-548n hsa-miR-548s hsa-miR-548t-3p hsa-miR-548t-5p hsa-miR-548x-3p hsa-miR-548z hsa-miR-550b-3p
hsa-miR-552-5p hsa-miR-556-5p hsa-miR-557 hsa-miR-5571-3p hsa-miR-5571-5p hsa-miR-558 hsa-miR-5580-3p hsa-miR-5581-3p hsa-miR-5582-3p hsa-miR-5582-5p hsa-miR-5586-3p hsa-miR-5586-5p hsa-miR-5587-3p hsa-miR-5587-5p hsa-miR-5588-3p hsa-miR-5590-3p hsa-miR-5591-5p hsa-miR-564 hsa-miR-567 hsa-miR-568 hsa-miR-5680 hsa-miR-5682 hsa-miR-5683 hsa-miR-5684 hsa-miR-5688
hsa-miR-5689 hsa-miR-569 hsa-miR-5690 hsa-miR-5691 hsa-miR-5692a hsa-miR-5692b hsa-miR-5692c hsa-miR-5694 hsa-miR-5696 hsa-miR-5697 hsa-miR-5698 hsa-miR-5699-5p hsa-miR-5702 hsa-miR-5703 hsa-miR-5704 hsa-miR-5706 hsa-miR-571 hsa-miR-5739 hsa-miR-574-3p hsa-miR-574-5p hsa-miR-576-5p hsa-miR-577 hsa-miR-578 hsa-miR-579-3p hsa-miR-580-5p
hsa-miR-581 hsa-miR-582-5p hsa-miR-584-3p hsa-miR-586 hsa-miR-587 hsa-miR-588 hsa-miR-589-3p hsa-miR-590-3p hsa-miR-590-5p hsa-miR-595 hsa-miR-598-5p hsa-miR-599 hsa-miR-602 hsa-miR-603 hsa-miR-605-3p hsa-miR-6069 hsa-miR-607 hsa-miR-6070 hsa-miR-6075 hsa-miR-6077 hsa-miR-608 hsa-miR-6083 hsa-miR-6086 hsa-miR-6088 hsa-miR-6089
hsa-miR-6090 hsa-miR-612 hsa-miR-6124 hsa-miR-6125 hsa-miR-6126 hsa-miR-6127 hsa-miR-6128 hsa-miR-6129 hsa-miR-613 hsa-miR-6130 hsa-miR-6131 hsa-miR-6133 hsa-miR-615-3p hsa-miR-615-5p hsa-miR-616-3p hsa-miR-616-5p hsa-miR-617 hsa-miR-619-5p hsa-miR-623 hsa-miR-625-5p hsa-miR-627-3p hsa-miR-629-3p hsa-miR-630 hsa-miR-633 hsa-miR-636
hsa-miR-637 hsa-miR-642a-5p hsa-miR-643 hsa-miR-644a hsa-miR-645 hsa-miR-646 hsa-miR-648 hsa-miR-6499-3p hsa-miR-650 hsa-miR-6500-3p hsa-miR-6501-5p hsa-miR-6502-5p hsa-miR-6506-5p hsa-miR-6507-3p hsa-miR-6507-5p hsa-miR-6509-3p hsa-miR-6510-3p hsa-miR-6511a-3p hsa-miR-6511a-5p hsa-miR-6511b-3p hsa-miR-6512-3p hsa-miR-6513-5p hsa-miR-6514-3p hsa-miR-6514-5p hsa-miR-6515-3p
hsa-miR-6515-5p hsa-miR-6516-5p hsa-miR-655-5p hsa-miR-657 hsa-miR-658 hsa-miR-659-3p hsa-miR-660-3p hsa-miR-661 hsa-miR-663a hsa-miR-663b hsa-miR-664a-5p hsa-miR-664b-3p hsa-miR-665 hsa-miR-670-3p hsa-miR-670-5p hsa-miR-671-5p hsa-miR-6715b-3p hsa-miR-6716-5p hsa-miR-6720-5p hsa-miR-6721-5p hsa-miR-6722-3p hsa-miR-6722-5p hsa-miR-6724-5p hsa-miR-6726-5p hsa-miR-6727-3p
hsa-miR-6730-5p hsa-miR-6731-3p hsa-miR-6731-5p hsa-miR-6733-3p hsa-miR-6734-3p hsa-miR-6734-5p hsa-miR-6736-3p hsa-miR-6736-5p hsa-miR-6737-5p hsa-miR-6739-3p hsa-miR-6741-3p hsa-miR-6742-3p hsa-miR-6742-5p hsa-miR-6743-5p hsa-miR-6744-3p hsa-miR-6744-5p hsa-miR-6745 hsa-miR-6747-3p hsa-miR-6747-5p hsa-miR-6748-5p hsa-miR-6749-3p hsa-miR-6749-5p hsa-miR-675-3p hsa-miR-675-5p hsa-miR-6751-5p
hsa-miR-6752-3p hsa-miR-6752-5p hsa-miR-6754-3p hsa-miR-6754-5p hsa-miR-6755-5p hsa-miR-6756-5p hsa-miR-6757-5p hsa-miR-6758-5p hsa-miR-6759-5p hsa-miR-676-3p hsa-miR-676-5p hsa-miR-6760-3p hsa-miR-6760-5p hsa-miR-6761-5p hsa-miR-6762-5p hsa-miR-6763-5p hsa-miR-6764-5p hsa-miR-6765-5p hsa-miR-6766-5p hsa-miR-6767-3p hsa-miR-6768-5p hsa-miR-6769a-3p hsa-miR-6769a-5p hsa-miR-6769b-3p hsa-miR-6769b-5p
hsa-miR-6770-5p hsa-miR-6772-3p hsa-miR-6773-3p hsa-miR-6773-5p hsa-miR-6776-5p hsa-miR-6777-3p hsa-miR-6777-5p hsa-miR-6778-3p hsa-miR-6778-5p hsa-miR-6779-3p hsa-miR-6779-5p hsa-miR-6780a-3p hsa-miR-6780a-5p hsa-miR-6780b-3p hsa-miR-6780b-5p hsa-miR-6781-5p hsa-miR-6783-3p hsa-miR-6783-5p hsa-miR-6785-5p hsa-miR-6786-5p hsa-miR-6787-3p hsa-miR-6788-5p hsa-miR-6790-3p hsa-miR-6791-3p hsa-miR-6791-5p
hsa-miR-6792-3p hsa-miR-6792-5p hsa-miR-6793-3p hsa-miR-6793-5p hsa-miR-6794-3p hsa-miR-6796-5p hsa-miR-6797-5p hsa-miR-6798-5p hsa-miR-6799-5p hsa-miR-6801-3p hsa-miR-6801-5p hsa-miR-6803-5p hsa-miR-6804-5p hsa-miR-6805-3p hsa-miR-6805-5p hsa-miR-6806-5p hsa-miR-6807-5p hsa-miR-6808-5p hsa-miR-6810-3p hsa-miR-6810-5p hsa-miR-6811-3p hsa-miR-6812-5p hsa-miR-6814-5p hsa-miR-6815-3p hsa-miR-6817-3p
hsa-miR-6819-5p hsa-miR-6820-3p hsa-miR-6821-3p hsa-miR-6823-5p hsa-miR-6824-5p hsa-miR-6825-5p hsa-miR-6826-3p hsa-miR-6827-5p hsa-miR-6828-5p hsa-miR-6829-3p hsa-miR-6829-5p hsa-miR-6831-5p hsa-miR-6832-3p hsa-miR-6832-5p hsa-miR-6834-5p hsa-miR-6836-3p hsa-miR-6837-3p hsa-miR-6837-5p hsa-miR-6838-3p hsa-miR-6838-5p hsa-miR-6839-5p hsa-miR-6840-3p hsa-miR-6842-5p hsa-miR-6843-3p hsa-miR-6844
hsa-miR-6845-5p hsa-miR-6846-5p hsa-miR-6847-3p hsa-miR-6847-5p hsa-miR-6848-3p hsa-miR-6848-5p hsa-miR-6849-3p hsa-miR-6849-5p hsa-miR-6850-3p hsa-miR-6852-3p hsa-miR-6852-5p hsa-miR-6854-3p hsa-miR-6854-5p hsa-miR-6855-3p hsa-miR-6855-5p hsa-miR-6856-3p hsa-miR-6856-5p hsa-miR-6857-3p hsa-miR-6857-5p hsa-miR-6858-3p hsa-miR-6859-5p hsa-miR-6860 hsa-miR-6864-3p hsa-miR-6865-3p hsa-miR-6866-5p
hsa-miR-6867-5p hsa-miR-6868-3p hsa-miR-6870-3p hsa-miR-6870-5p hsa-miR-6871-3p hsa-miR-6871-5p hsa-miR-6873-3p hsa-miR-6873-5p hsa-miR-6874-3p hsa-miR-6875-3p hsa-miR-6875-5p hsa-miR-6876-5p hsa-miR-6878-3p hsa-miR-6878-5p hsa-miR-6880-5p hsa-miR-6881-3p hsa-miR-6882-3p hsa-miR-6883-3p hsa-miR-6883-5p hsa-miR-6884-5p hsa-miR-6885-3p hsa-miR-6887-3p hsa-miR-6888-3p hsa-miR-6888-5p hsa-miR-6889-5p
hsa-miR-6890-3p hsa-miR-6890-5p hsa-miR-6891-5p hsa-miR-6892-3p hsa-miR-6893-3p hsa-miR-6893-5p hsa-miR-6894-5p hsa-miR-7-1-3p hsa-miR-7-2-3p hsa-miR-7-5p hsa-miR-7106-3p hsa-miR-7106-5p hsa-miR-7108-3p hsa-miR-7108-5p hsa-miR-7109-5p hsa-miR-7110-3p hsa-miR-7110-5p hsa-miR-7111-3p hsa-miR-7111-5p hsa-miR-7112-3p hsa-miR-7112-5p hsa-miR-7113-5p hsa-miR-7114-3p hsa-miR-7114-5p hsa-miR-7152-5p
hsa-miR-7153-3p hsa-miR-7154-3p hsa-miR-7154-5p hsa-miR-7155-3p hsa-miR-7155-5p hsa-miR-7156-5p hsa-miR-7157-5p hsa-miR-7158-5p hsa-miR-7159-3p hsa-miR-7160-5p hsa-miR-7162-5p hsa-miR-718 hsa-miR-744-3p hsa-miR-744-5p hsa-miR-7515 hsa-miR-758-3p hsa-miR-759 hsa-miR-761 hsa-miR-762 hsa-miR-764 hsa-miR-765 hsa-miR-766-3p hsa-miR-766-5p hsa-miR-767-5p hsa-miR-7703
hsa-miR-7843-3p hsa-miR-7846-3p hsa-miR-7847-3p hsa-miR-7851-3p hsa-miR-7852-3p hsa-miR-7853-5p hsa-miR-7854-3p hsa-miR-7855-5p hsa-miR-7856-5p hsa-miR-7977 hsa-miR-8055 hsa-miR-8059 hsa-miR-8060 hsa-miR-8064 hsa-miR-8066 hsa-miR-8070 hsa-miR-8071 hsa-miR-8073 hsa-miR-8076 hsa-miR-8081 hsa-miR-8082 hsa-miR-8084 hsa-miR-8085 hsa-miR-8089 hsa-miR-8485
hsa-miR-873-3p hsa-miR-874-5p hsa-miR-875-3p hsa-miR-875-5p hsa-miR-876-3p hsa-miR-876-5p hsa-miR-877-3p hsa-miR-877-5p hsa-miR-887-5p hsa-miR-888-3p hsa-miR-891a-3p hsa-miR-9-5p hsa-miR-920 hsa-miR-922 hsa-miR-92a-2-5p hsa-miR-92a-3p hsa-miR-92b-3p hsa-miR-93-3p hsa-miR-93-5p hsa-miR-939-3p hsa-miR-939-5p hsa-miR-940 hsa-miR-942-3p hsa-miR-942-5p hsa-miR-944
hsa-miR-95-5p hsa-miR-9500 hsa-miR-96-3p hsa-miR-96-5p hsa-miR-98-5p hsa-miR-99a-5p
